Formin, GTPase-binding domain
Homo sapiens, Enrichr library InterPro Domains 2019

Set type: genes whose proteins contain a domain or belong to a family
Resource: https://www.ebi.ac.uk/interpro/

Genes (9):
- INF2 (inverted formin 2)
- DIAPH2 (diaphanous related formin 2)
- FMNL3 (formin like 3)
- FMNL1 (formin like 1)
- DAAM1 (dishevelled associated activator of morphogenesis 1)
- DIAPH3 (diaphanous related formin 3)
- DAAM2 (dishevelled associated activator of morphogenesis 2)
- DIAPH1 (diaphanous related formin 1)
- FMNL2 (formin like 2)
